# NB4

Organism: Homo sapiens
Source: Harmonizome dataset CCLE Cell Line Gene Expression Profiles
Set type: cell line
Association: gene-cell line associations by differential expression of gene across cell lines
Measurement: gene expression by microarray

High expression (513):
IDI2, LOC100128554, GRWD1, RAVER1, KCNJ14, SAE1, TAF5, RASGRP2, LIG1, GIT2, DHX34, MRPL4, MCM6, UBAP2, RAB28, UROC1, TMEM160, ILF3, ANAPC5, CARD8, NAA25, AEBP2, RILPL2, CEP83, BRAP,
TRAPPC2L, PIWIL4, SBNO1, MLC1, PPP2R2D, NOM1, ZNF317, MPO, UBE2N, BTNL2, RPGR, NOP14, MMP9, CCDC169, SPHK2, FDX2, HAPLN4, DBP, CCL5, EIF3G, CHAT, GPR84, CYTL1, ZC3HAV1L, LGALS12,
FCN1, TEKT2, CHRM5, KEAP1, PPP5C, TCHP, KRI1, TCP1, TOPORS, PPIA, MAX, PGM2, DNMT1, PDS5A, GTSF1, CCDC9, BAG1, MIR31HG, SIRPB1, MYPOP, MAPKAPK5, RETN, CYP2E1, ELOVL3, LYAR,
SRSF9, KRTAP11-1, SFSWAP, DDX55, MED28, ZSCAN25, MGC27345, PRG2, HVCN1, UNG, WDR43, RNASE2CP, DNAJA1, DMXL2, UBE2NL, DEFA4, ADORA3, MIR646HG, NFX1, PUS1, ROPN1L, SNORA74A, RIF1, PPAN, BCL2L10,
EEF1AKMT1, PUM3, FAM76B, IRF2BP1, CEBPE, BRD10, OSBPL5, SPATA46, SYNCRIP, MEPCE, TMEM216, FBXL12, LHX6, TEX30, PPP1CC, OLIG2, ZC3H4, IZUMO1, NMBR, PARPBP, TM7SF3, LSM5, TBXAS1, SIRPD, TESC,
SNRPF, LOC285768, ANKRD13D, PRG3, PIN1, ZC3H11D, HAUS6, SART3, RPA4, MTM1, CAMKK2, RIOK1, ETV6, FAM78A, RNASE2, BIN2, TNF, SSB, SIRPG, VMA21, CCDC61, INTS13, BOD1L1, SLC22A16, NUCLEOLIN,
TIAL1, PXK, KCNE5, LETM1, PA2G4, EPX, SNAI3, NELFA, ZDHHC3, EBF3, SIGLEC5, RNASE3, WDR33, GPN3, STARD7, CLEC11A, BAHCC1, PTPN11, IL17RA, SF3B3, LOC100506585, LOC284578, DHX15, PNP, REV1,
NKAPD1, TRIM13, WT1, BICRA, FCAR, LARP4B, OR5V1, EIF4EBP2, ABCB10, INTS6L, MGA, UHRF2, GPRC6A, IRAK3, DDX54, TRERF1, SMNDC1, TBC1D2B, MYO1F, NKRF, NFAM1, MDN1, RAB11B, SETD1B, TSKS,
RALGAPA2, ATF2, FBRSL1, TMEM33, CDC42, RSBN1L, CD320, BRCA2, DNMT3B, CTSW, ORAI1, PCNX1, VPS33A, STAB1, LRPPRC, CDC25A, ARHGAP35, MNDA, PPM1G, HOXD13, STOML2, TPM3, LINC01963, DLEU2, CLEC4D,
VENTXP1, SLFN13, CTBP1, KPTN, WASHC4, S1PR3, FAM216A, TMEM143, LINC00901, SUMO1, HNRNPM, PRTN3, AIF1, UBN2, AOAH, STAR, INPP5D, PUS7, BEND3, CERS4, ZNF592, MOK, PLPPR3, TYK2, HADHA,
NDUFA7, ATP8B4, MYH1, DCAF12, SLC22A15, SEC23IP, ASGR2, TRDC, MS4A15, C9orf78, CLRN1-AS1, CYTH2, ABRAXAS2, MS4A3, RHEX, SPATA2, C12orf43, USP4, KY, KCNQ5, BUD13, WT1-AS, NXF3, FAM204A, RSRC2,
ATP23, ANKRD55, XPO1, NLRP3, PTPRN2, CR1, RASSF2, OLIG1, RET, PPP3R1, ING5, NPHP4, RPS6KA1, SRPK1, ANAPC4, HADHB, POLR1F, KMT5A, POLR1B, HNRNPA3P1, PPAT, MED13L, CDC37, CHSY1, ZIM3,
FAM193A, XK, ADGRG3, DDX51, NTN3, MYO1H, HK2, NOL10, ARMC10, CPSF3, C2CD5, FARSA, GRPEL1, ST8SIA4, TICRR, MARS2, GNL3L, CPNE2, PDCD11, CALM3, NTNG2, SIGLEC17P, NUP205, CLEC5A, CHST11,
TBC1D24, SPAG11B, NAPA, TPP2, SMCP, CEP57L1, ASXL2, SLC26A8, POLE, ERP29, SNRNP48, IGLV3-10, PABPC1L2B, INPP5A, SLBP, MSN, DOCK8, MPC1, HSH2D, LDHB, TMEM126B, ABRACL, RNF166, MAPKAPK3, PRPF40A,
METAP2, STK26, CALR, ACTR8, ZNF445, ZDHHC6, CTSG, EFCC1, FIGLA, C3AR1, RBM28, NME8, KIR2DL3, TMEM31, HYCC2, AP2S1, NKX3-2, KDM2B, NUP107, IKBKE, IQGAP2, MTFR2, TBC1D1, DIAPH1, ARL11,
FGFBP3, TSC22D4, TVP23C, CASP2, HDC, ZFTA, CHST4, VAMP8, PILRA, ZNF80, CHST13, CWC22, RBM19, SIGLECL1, INO80D, TBX1, SMC1B, TNFAIP8, GSAP, F9, MCEMP1, AZU1, ATP6V0A2, KLHL9, TSN,
LOC100506371, RNF34, PAPOLG, EXOSC7, RFLNB, CWF19L1, PGAM5, LUC7L2, EIF5B, TMTC2, ZCCHC4, ZNF561, DUSP7, RBPJ, PEBP1, RGSL1, CCL18, ZNF786, SEC63, EDC4, RPAP2, VCP, SLC75A1, ZNF558, BCORL1,
GAL, NFATC3, C1orf162, POLR2D, MCUR1, NOP16, FGFR1OP2, ZNF830, ASPNAT, SPZ1, PSTPIP1, AKAP10, LST1, RREB1, CCDC12, PPTC7, LINC01555, TNN, RPL31, PRAM1, ZNF426, CEP57, LMNB1, SUCNR1, TBP,
MYH3, PM20D2, TRIAP1, PRNT, PLAC8L1, DPPA4, RFWD3, GRK2, MIS18BP1, EIF3A, CST7, RGS19, SYMPK, TNKS2, XRCC2, ZNF286A, NT5C2, NOC4L, CUL3, PLAAT5, ANKRD18A, SH2D4B, EMID1, CPXM1, KDM5B,
ARRB2, HTRA3, DEF6, MPHOSPH6, PPEF2, DES, NOP14-AS1, ITGAM, SIRPB2, AIRE, LRRC37B, CEBPZ, ZNF438, PARP8, E2F3, PAFAH1B2, AUNIP, GIGYF2, STK38L, PROK2, SIN3A, MRPL42, IRX3, CDK13, SPNS3,
CDADC1, MBP, GTF3A, MED21, BCLAF1, ARMH1, PTPRCAP, CABIN1, NFRKB, ANKLE2, CBX3, LOC286059, GFI1

Low expression (152):
TSLIG3C, RABAC1, PPDPF, TSPAN17, E2F7, SMIM15, PHLDB3, LOC100130458, LOC100506731, INSM1, NRBP2, RMDN1, ULBP3, VPS28, CPNE3, ARHGAP39, CEP70, CAST, SPAG16, ID1, NUDT14, TMEM243, TTC14, CACNA1D, CARMIL1,
SPACA3, SLC39A13, EVI5L, DERL1, ID3, SLC26A11, BRI3, IFT43, ALKBH6, MCUB, CKB, PEPD, DNAJB2, NPY4R, PLD3, DNASE2, NIT1, MSLN, KIAA1671, P4HA2, NKX2-2, PLEKHA4, CYB5D2, SLC41A1, MARCHF9,
CEP170B, HCN3, KLC2, SYNE2, GIPR, LYRM9, ZNF827, MUC16, XKR6, PHOSPHO1, LRP11, CLEC4M, TRIM32, KLHL27, INSYN2A, SMG7-AS1, LOC100506476, RASD1, SLC37A3, KIFC2, CASKIN2, RAB18, SAT2, GPD2, ABHD8,
ROM1, RAPGEF2, CLPTM1, ZNF707, ZNF280D, UBE2C, COMMD3, HAND2-AS1, CHPF, ZNF580, DNASE1L1, BCL2L1, GUCY1B2, NBR1, CREB3, SPATC1L, LPIN3, FAM50A, POMGNT1, SHISA4, ARMCX3, SGPP1, HEATR5A, MTX3, HTR6,
DNAJC6, SLC6A3, PPM1J, RGMB, ADCY3, LRRC1, CYB5R1, RAMP2, TUB, PPIC, KCNJ2-AS1, EXT1, KIF21A, STOML1, VEGFB, CASK, CLDND2, CBX7, OPTN, AK1, SNX24, ARHGEF12, IL36A, GARNL3, ZBTB38,
TSEN34, FTH1, KCTD17, SPA17, SEPTIN11, PCBP4, ACVR1, BCAR3, ANAPC11, LGMN, MIR22HG, NEDD4, LRRC73, PDE4DIP, H1-2, GABARAP, EIF1, ZFAND5, AIFM2, MYO1C, SLCO1B1, HINT2, SCN1B, GAS2L3, WDR97,
BCL9, ETNK2
